# Infantile malignant osteopetrosis

Organism: Homo sapiens
Source: DisGeNET, curated associations
Class: Congenital Abnormality

Associated genes (4):
- TCIRG1 (T cell immune regulator 1, ATPase H+ transporting V0 subunit a3): score 0.39; ORPHANET; 4 papers
- CLCN7 (Cl-/H+ antiporter 7): score 0.37; ORPHANET; 3 papers
- SNX10 (sorting nexin 10): score 0.31; ORPHANET; 2 papers
- TNFSF11 (TNF superfamily member 11): score 0.30; ORPHANET; 2 papers

UMLS: C1318518
